# EPCORITAMAB

Organism: Homo sapiens
Source: DGIdb

Targets (4):
- CD3D (CD3 delta subunit of T-cell receptor complex): binder; ChEMBL
- CD3E (CD3 epsilon subunit of T-cell receptor complex): antibody, binder; ChEMBL, GuideToPharmacology
- CD3G (CD3 gamma subunit of T-cell receptor complex): binder; ChEMBL
- MS4A1 (membrane spanning 4-domains A1): antibody, binder; ChEMBL, GuideToPharmacology
